# metal ion transport

Organism: Candida dubliniensis CD36
Source: Gene Ontology annotations
Aspect: biological process
Evidence codes: IEA electronic annotation

The directed movement of metal ions, any metal ion with an electric charge, into, out of or within a cell, or between cells, by means of some agent such as a transporter or pore.

Genes annotated directly: acts upstream of or within, IEA (11):
ALR1 CD36_12830 CD36_16960 CD36_41000 CD36_80360 MNR2 MRS2 SMF12 SMF3 ZRT101 ZRT2

Further genes annotated to more specific terms (22):
CCH1, CD36_16990, CD36_19320, CD36_24640, CD36_46230, CNH1, CTR1, CTR2, ENA2, FLC2, FRP1, FTH2, FTR1, FTR2, HAK1, MID1, NHX1, PMC1, PMR1, SIT1, TOK1, TRK1

Identifier: GO:0030001
Parent terms: is a monoatomic cation transport
Child terms with annotated genes: transition metal ion transport (13); potassium ion transport (4); sodium ion transport (2); calcium ion transport (5); magnesium ion transport (4)
